# hereditary coproporphyria

Organism: Xenopus tropicalis
Source: Alliance of Genome Resources disease annotations
Evidence codes: IEA electronic annotation

An autosomal dominant porphyria that is due to a deficiency of COPROPORPHYRINOGEN OXIDASE in the LIVER, the sixth enzyme in the 8-enzyme biosynthetic pathway of HEME. Clinical features include both neurological symptoms and cutaneous lesions. Patients excrete increased levels of porphyrin precursors, 5-AMINOLEVULINATE and COPROPORPHYRINS.

Associated genes (1):
- cpox (coproporphyrinogen oxidase): marker via orthology, IEA based on CPOX (Hsa) | implicated via orthology, IEA based on CPOX (Hsa), Cpox (Mmu)

Identifier: DOID:13269
Synonyms: coproporphyria; coproporphyrinogen oxidase deficiency; CPO deficiency; CPOX deficiency; CPOX-related condition; CPOX-related disorders
Parent terms: is a digenic disease; is a acute porphyria; is a Hepatic Porphyrias
